Organism: Homo sapiens
Source: GeneSigDB
Tissue: Breast
Study organism: Human
Platform: affy_U133Plus2
Source paper: PMID 17389037, Tab31

Genes (148):
AC004017.1, AC024270.1, AC090579.1, AC091736.5, AC131025.8, ACTA2, ACTG2, ADH1B, AK5, ANLN, ANXA1, ARID4B, ASPM, ATF3, ATP10D, ATP1A2, ATP2B1, B3GALNT1, BACH2, CADM1, CAV1, CCNE2, CCT5, CFD, CNN1,
COL10A1, COL11A1, COL1A1, COL1A2, COL3A1, COL5A2, CPB1, CRISPLD1, CRYAB, CSTF2T, CTB-89H12.4, CTHRC1, CX3CL1, CYB5R2, DDX60, DENND1B, DRC11, DTL, ECRG4, EGFR, EIF2AK1, ELF3, ELF5, EPB41L3, EPS15L1,
FANCI, FBN1, FN1, FOS, FOSB, FUT8, FYB2, GABRP, GDPD1, GHR, GLCCI1, GLRX3, GPM6B, HIVEP3, HMMR, HYCC1, ID4, IFIT3, IGHA1, INHBA, INTS7, IQCN, ITPR2, JUP, KCMF1,
KRT14, KRT5, LRR1, LRRC15, MAMDC2, MAOA, MCM9, MELK, MGAT2, MGP, MIR205, MLLT10, MMP7, MRPL3, MRPL44, MUCL1, MYH11, MYLK, NAA25, NBAS, NFIB, NTRK2, NUSAP1, PDZK1, PI15,
PIGR, PLEKHS1, PNP, PRKCE, PROM1, PRR11, PTN, RAB18, RAC1, RACGAP1, RALGPS2, RCAN1, RET, RHOQ, RMND1, ROPN1B, RORA, RP11-432B6.3, RPL31, RRP15, SAA1, SCGB2A2, SENP6, SERPINB5, SFRP1,
SFRP4, SGMS1, SNORD118, SORBS1, STK4, SULF1, SYNM, SYNPO2, TAGLN, TBCE, THAP6, TIGAR, TOP2A, TRNT1, UBE2D1, UBE2D2, UNC5B, VCAN, VOPP1, YBX3, ZBTB16, ZNF204P, ZNF573

Signature: Breast_Turashvili07_171genes
Differentially expressed probe sets between ductal carcinoma (Tduc) and normal lobular (L) cells found by both rank products and pairwise analysis.
